# BIOCARTA_CDK5_PATHWAY

Organism: Rattus norvegicus
Source: MSigDB C2, Enrichment Map gene sets
Note: members projected from human orthologs

Genes (11):
- Map2k2 (mitogen activated protein kinase kinase 2)
- Hras (HRas proto-oncogene, GTPase)
- Cdk5 (cyclin-dependent kinase 5)
- Map2k1 (mitogen activated protein kinase kinase 1)
- Raf1 (Raf-1 proto-oncogene, serine/threonine kinase)
- Mapk3 (mitogen activated protein kinase 3)
- Cdk5r1 (cyclin-dependent kinase 5 regulatory subunit 1)
- Ngfr (nerve growth factor receptor)
- Ngf (nerve growth factor)
- Egr1 (early growth response 1)
- Mapk1 (mitogen activated protein kinase 1)
